# ttc8

Organism: Homo sapiens
Source: Harmonizome dataset GeneRIF Biological Term Annotations
Set type: biological term
Association: gene-biological term associations from literature-supported statements describing functions of genes
Measurement: association by literature curation

tetratricopeptide repeat domain 8. This gene encodes a protein that has been directly linked to Bardet-Biedl syndrome. The primary features of this syndrome include retinal dystrophy, obesity, polydactyly, renal abnormalities and learning disabilities. Experimentation in non-human eukaryotes suggests that this gene is expressed in ciliated cells and that it is involved in the formation of cilia. A mutation in this gene has also been implicated in nonsyndromic retinitis pigmentosa. Alternative splicing results in multiple transcript variants. [provided by RefSeq, Jan 2014] (NCBI Entrez Gene Database, 123016)

Genes (2):
- BBS7 (Bardet-Biedl syndrome 7)
- TTC8 (tetratricopeptide repeat domain 8)
